Organism: Homo sapiens
Source: Harmonizome dataset GO Biological Process Annotations
Set type: biological process
Association: gene-biological process associations from curated gene annotations
Measurement: association by literature curation

Genes (29):
- PML (PML nuclear body scaffold)
- DYRK2 (dual specificity tyrosine phosphorylation regulated kinase 2)
- TMEM109 (transmembrane protein 109)
- EP300 (EP300 lysine acetyltransferase)
- PMAIP1 (phorbol-12-myristate-13-acetate-induced protein 1)
- IFI16 (interferon gamma inducible protein 16)
- RPS27L (ribosomal protein S27 like)
- PGAP2 (post-GPI attachment to proteins 2)
- CDKN1A (cyclin dependent kinase inhibitor 1A)
- SIRT1 (sirtuin 1)
- NUPR1 (nuclear protein 1, transcriptional regulator)
- USP28 (ubiquitin specific peptidase 28)
- DDIT4 (DNA damage inducible transcript 4)
- BCL3 (BCL3 transcription coactivator)
- SNW1 (SNW domain containing 1)
- SHISA5 (shisa family member 5)
- HIPK1 (homeodomain interacting protein kinase 1)
- PHLDA3 (pleckstrin homology like domain family A member 3)
- HIPK2 (homeodomain interacting protein kinase 2)
- PYCARD (PYD and CARD domain containing)
- BRCA2 (BRCA2 DNA repair associated)
- TOPORS (TOP1 binding arginine/serine rich protein, E3 ubiquitin ligase)
- BAG6 (BAG cochaperone 6)
- CDIP1 (cell death inducing p53 target 1)
- TP73 (tumor protein p73)
- TP63 (tumor protein p63)
- TP53 (tumor protein p53)
- AEN (apoptosis enhancing nuclease)
- MSH2 (mutS homolog 2)

Set: intrinsic apoptotic signaling pathway in response to dna damage by p53 class mediator
A series of molecular signals in which an intracellular signal is conveyed to trigger the apoptotic death of a cell. The pathway is induced by the cell cycle regulator phosphoprotein p53, or an equivalent protein, in response to the detection of DNA damage, and ends when the execution phase of apoptosis is triggered. (Gene Ontology, GO_0042771)
Link: http://amigo.geneontology.org/amigo/term/GO:0042771
